# translation (GO:0006412)

Organism: Drosophila melanogaster
Source: FlyEnrichr library GO Biological Process GeneRIF Predicted zscore
Set type: genes predicted for the term from their co-expression with genes already linked to it

Genes (27):
sd, mys, cpa, trr, Patronin, kibra, Src42A, InR, Spc105R, kuz, Rab6, aop, Map205, mld, unc-5, Vang, babo, loco, l(2)gd1, shn, Hipk, Pak3, robo1, Dark, tara,
spi, Ge-1
